Transcription factor: ZNF276 (zinc finger protein 276)
Species: Homo sapiens
Database: ChEA3 tissue library, skin
Content: genes co-expressed with the factor in samples of this tissue

Co-expressed genes (300):
LENG8, NPIPB5, MLLT6, PILRB, ATG16L2, MAN2C1, FAM193B, MAPK8IP3, PLEKHM1P1, WASH6P, TNK2, JMJD7-PLA2G4B, RALGDS, IKBKB, NPIPA1, ACAP3, ENGASE, KIFC2, WASH5P, GAK, MYO15B, MAP3K6, D2HGDH, MAU2, TTLL3,
NPIPB3, ARHGAP30, RP11-206L10.2, ARHGAP4, KMT2B, ARHGEF1, WASH2P, GIGYF1, EME2, SGSM2, PKD1P6, TUBGCP6, DBNL, TNFRSF25, PNPLA7, ULK3, NBEAL2, LTB4R2, DNM2, ZMIZ2, ZNF316, MYO19, LSP1, ECHDC2, ANO9,
GOLGA8A, SH3GLB2, ZZEF1, NSUN5P1, CDC42BPG, EML3, ANO8, KMT2D, TYK2, CCNL2, HECTD4, SLC12A9, PLEKHG5, MROH1, TAF1C, SFSWAP, PLA2G4F, ARHGAP27, GRK2, ABHD17A, TRIM66, BICDL2, NISCH, MYO18A, PARP6,
WDR90, RBM33, AP1G2, GGA1, MAVS, STAG3L5P, TMEM184A, ENOSF1, RP11-848G14.5, CLASRP, NUMA1, DUOX1, EPHB6, TEPSIN, EXOC3, TBC1D10C, CENPT, CHFR, RAPGEFL1, KLC1, DCAF8, TNFRSF18, RP11-231C14.4, PLXNB1, HIP1R,
SBNO2, ARHGEF10L, NPIPB4, TBC1D8, KIFC3, SEPTIN5, FGD3, BRF1, FGFR3, EVL, CAPN15, ARHGEF4, PLEKHN1, NAIP, NLRC5, MZF1, ANAPC2, CLK3, POLR2J3, CARD14, TSNARE1, PPFIA3, EVPL, RTEL1-TNFRSF6B, PPP6R2,
EHMT1, HR, BRD1, TMEM63A, CROCCP2, DIP2A, LTB4R, CDHR1, SRSF5, AP000347.2, GRAMD4, CYP4F12, ESPN, TBC1D3B, PRKD2, BICDL1, DNHD1, SNRNP70, CBX7, MLYCD, FNBP4, TEP1, ATAD3B, KAT2A, HERC2P2,
ZSWIM8, TRRAP, DCST2, RBM5, PSD4, ACSF3, ZBTB7B, USP20, COQ4, SPI1, PKD1, RHPN1, AP5Z1, RP11-124L9.2, SPSB3, CYBC1, ATG9B, MIB2, PLA2G6, SYTL1, FAM229A, KLHDC4, GOLGA8B, ZNF335, PCGF3,
ATP13A1, RASSF5, VIPR1, NGEF, DUS1L, RP11-5A19.5, UNC13D, RGS12, FAM157A, SMG1P3, CCDC57, TMEM259, RASAL1, C20orf204, CDK10, TBC1D10A, HDAC10, CUL9, UBR4, SPTBN2, CALML5, NUTM2B, PHYKPL, TRAPPC12, LTBP4,
PLCB2, SACK1G, ACSS1, CES4A, NPEPL1, DIDO1, NFATC2IP, POLR2J2, NPHP4, GLI4, MST1, MINK1, TBC1D3L, ABCA7, AHSA2P, CLUHP3, FHIP2B, CIITA, SH2B1, RP5-966M1.6, PAQR6, ITGB7, TRAPPC14, SUGP2, TSC2,
SRRM2, NR2C2, APOBR, RECQL5, TSPOAP1, LUC7L, TMC6, INTS11, SIN3B, ALOX5, RNF213, ALS2CL, PKD1P1, CROCC, TOM1L2, PIGG, MICAL3, ACADVL, NOD1, NKTR, RXRA, NLRP1, RASA4, E4F1, BRD9,
TRAPPC9, ZNF767P, ZXDC, CORO1A, ASPG, PARVG, PLEKHH3, TRIM56, ERVW-1, WASH3P, H6PD, MNMIP1, SIRT7, STX16-NPEPL1, EHBP1L1, SMG1, AKAP13, KATNIP, TIGD1, GTF2IP20, ZFTRAF1, RASAL3, IL16, ADCY7, CHD2,
FMNL1, PRSS53, SNX1, CCDC125, EZH1, STAT6, KDM4B, ARHGAP45, TRPM4, SUN2, CLEC16A, RHOT2, TYMP, RAB40C, HERC2P9, PRRC2B, CPT1B, SPDYE16, ARHGAP40, PLXNB3, CD74, DOCK6, NOTCH3, EEF2K, DUOXA1
